NARINGENIN
Homo sapiens, Probes & Drugs

Targets (18):
- ALOX12 (arachidonate 12-lipoxygenase, 12S type): biochemical pActivity 4.45
- CA1 (carbonic anhydrase 1): biochemical pActivity 6.01
- CA2 (carbonic anhydrase 2): biochemical pActivity 6.95
- CA3 (carbonic anhydrase 3): biochemical pActivity 5.66
- CA4 (carbonic anhydrase 4): biochemical pActivity 5.95
- CA6 (carbonic anhydrase 6): biochemical pActivity 5.83
- CACNA1C (calcium voltage-gated channel subunit alpha1 C): cellular pActivity 4.0
- CYP19A1 (cytochrome P450 family 19 subfamily A member 1): biochemical pActivity 4.04
- CYP3A4 (cytochrome P450 family 3 subfamily A member 4): biochemical pActivity 4.95
- DPP4 (dipeptidyl peptidase 4): biochemical pActivity 5.6
- ESR1 (estrogen receptor 1): biochemical pActivity 4.14
- ESR2 (estrogen receptor 2): biochemical pActivity 4.87
- FTL (ferritin light chain): biochemical pActivity 4.55
- KMT2A (lysine methyltransferase 2A): biochemical pActivity 4.5
- MEN1 (menin 1): biochemical pActivity 4.5
- RORC (RAR related orphan receptor C): biochemical pActivity 4.62
- TAS2R39 (taste 2 receptor member 39): agonist; biochemical pActivity 4.48
- TRPM3 (transient receptor potential cation channel subfamily M member 3): blocker; biochemical pActivity 5.2
